Organism: Homo sapiens
Source: Human Phenotype Ontology gene annotations

Genes with this phenotype in their diseases (1):
- BLVRA (biliverdin reductase A): hyperbiliverdinemia (OMIM:614156, 1/1)

Phenotype: Green urine
An abnormal green color of urine.
Identifier: HP:0032003
Parent terms: is a Abnormal urinary color
